Organism: Bos taurus
Source: Gene Ontology annotations
Aspect: biological process
Evidence codes: IEA electronic annotation; ISS sequence or structural similarity

Genes annotated directly (4):
- MPL (MPL proto-oncogene, thrombopoietin receptor): involved in, IEA
- NOTCH3 (notch receptor 3): involved in, IEA
- PTN (pleiotrophin): involved in, ISS
- THPO (thrombopoietin): involved in, IEA

Further genes annotated to more specific terms (166):
A0AAF6ZDH4, ABCB10, ABL1, ACVR1B, ADIPOQ, AGER, AMBRA1, ANKRD54, ANXA1, APCS, ASCL2, BCL6, BMP4, BOLA-DRA, BRD2, CCL3, CD27, CD4, CD69, CD74, CDC73, CEBPB, CIB1, CLPTM1, CNOT4,
CSF1, CSF3, CTLA4, CTNNBIP1, CTR9, DCSTAMP, DDRGK1, DLK1, DUSP10, EEIG1, EIF6, EP300, ETS1, FADD, FBXW7, FCRL3, FOXJ1, FOXO3, FOXP3, FSTL3, GATA1, GATA3, GLI3, GLUL, GPR137,
GPR137B, GPR55, HAX1, HCLS1, HMGB2, HOXA7, HOXB8, HSPA9, IFNG, IHH, IKZF3, IL12B, IL17A, IL23A, IL27, IL34, IL4, IL4I1, IL7, INHBA, IRF1, ISG15, JAK3, KAT5, KCNK18,
KDM1A, LDB1, LEF1, LEO1, LOXL3, LRRC17, LTF, MED1, MEF2C, MEIS1, MEIS2, MMP14, MTOR, MTURN, MYB, MYC, NCKAP1L, NFAM1, NFKBIZ, NKAP, NLRP3, NOTCH2, OCSTAMP, P4HTM, PAF1,
PCID2, PCK1, PF4, PIK3R6, PITHD1, PLA2G3, POU4F1, POU4F2, PPP3CA, PRELID1, PRKCA, PRXL2A, PTK2B, QKI, RAB7B, RAG1, RASGRP1, RBM15, RC3H1, RC3H2, RCOR1, RHEX, RHOA, RHOH, RIPK1,
SART1, SCIN, SH3RF1, SHH, SIGLEC15, SKIC8, SMAD7, SOCS1, SOCS5, SOX12, STAC2, STAT3, STAT5A, STAT5B, SYK, TAL1, TBX21, TCTA, TESC, TFE3, TGFB1, TLR9, TMEM131L, TMEM176A, TMEM178A,
TNFRSF11A, TNFSF11, TNFSF9, TRAF6, TSC22D1, UBASH3B, VNN1, VSIR, XBP1, ZAP70, ZBTB1, ZC3H12A, ZC3H8, ZFP36, ZFP36L2, ZFPM1

GO term: regulation of hemopoiesis
Any process that modulates the frequency, rate or extent of hemopoiesis.
Identifier: GO:1903706
Synonyms: regulation of blood cell biosynthesis; regulation of blood cell formation; regulation of haemopoiesis; regulation of hematopoiesis
Parent terms: is a regulation of immune system process; is a regulation of cell development; is a regulation of multicellular organismal development
Regulates: regulates hemopoiesis
Child terms with annotated genes: regulation of myeloid cell differentiation (96); regulation of leukocyte differentiation (123); negative regulation of hemopoiesis (43); positive regulation of hemopoiesis (73); regulation of osteoclast development (4)
